SERPINH1 (Homo sapiens): relations recorded in curated interaction databases

SERPINH1 interacts with AAGAB (IntAct) [PMID 28877994]; AAK1 (IntAct) [PMID 28877994]; AAR2 (BioGRID) [PMID 28515276]; AARSD1 (IntAct/BioGRID) [PMID 25036637]; AASDHPPT (IntAct) [PMID 28877994]; AATK (IntAct/BioGRID) [PMID 35384245]; ABLIM1 (IntAct) [PMID 28877994]; ACAA1 (IntAct) [PMID 28877994]; ACAT1 (IntAct) [PMID 28877994]; ACE2 (BioGRID) [PMID 34709727]; ACLY (IntAct) [PMID 28877994]; ACTA1 (BioGRID) [PMID 35831314]; ACTC1 (IntAct) [PMID 28877994]; ACTG1 (IntAct) [PMID 28877994]; ACTL8 (IntAct) [PMID 28877994]; ACTN1 (IntAct) [PMID 28877994]; ACTN4 (IntAct) [PMID 28877994]; ACTR1A (IntAct) [PMID 28877994]; ACTR2 (IntAct) [PMID 28877994]; ACTR3 (IntAct) [PMID 28877994]; ADA (IntAct) [PMID 28877994]; ADAMTS16 (IntAct/BioGRID) [PMID 30021884]; ADD1 (IntAct) [PMID 28877994]; ADD3 (IntAct) [PMID 28877994]; ADRB2 (BioGRID) [PMID 23798571].
SERPINH1 interacts with ADRM1 (IntAct) [PMID 28877994]; AGMAT (BioGRID) [PMID 22939629]; AGO2 (IntAct) [PMID 28877994]; AGR2 (BioGRID) [PMID 30575818]; AHCY (IntAct) [PMID 28877994]; AHCYL1 (BioGRID) [PMID 22939629]; AHNAK (IntAct) [PMID 28877994]; AHSA1 (IntAct) [PMID 28877994]; AIFM1 (IntAct/BioGRID) [PMID 29568061, 35831314]; AIMP1 (IntAct) [PMID 28877994]; AIMP2 (IntAct) [PMID 28877994]; AK2 (IntAct) [PMID 32814053]; AKAP1 (BioGRID) [PMID 34079125]; ALDOA (IntAct) [PMID 28877994]; ALK (IntAct/BioGRID) [PMID 35384245]; ALPG (IntAct) [PMID 28877994]; ALPI (IntAct) [PMID 28877994]; ANKRD55 (BioGRID) [PMID 31620119]; ANLN (BioGRID) [PMID 31586073]; ANXA2 (IntAct) [PMID 28877994]; ANXA7 (IntAct) [PMID 28877994]; AP1B1 (IntAct) [PMID 28877994]; AP1G1 (IntAct) [PMID 28877994]; AP1M1 (IntAct) [PMID 28877994]; AP1M2 (IntAct) [PMID 28877994].
SERPINH1 interacts with AP2A1 (IntAct) [PMID 28877994]; AP2A2 (IntAct) [PMID 28877994]; AP2B1 (IntAct) [PMID 28877994]; AP2M1 (IntAct) [PMID 28877994]; APOBEC3F (IntAct) [PMID 28877994]; APOE (IntAct) [PMID 28877994]; ARF4 (BioGRID) [PMID 35271311]; ARF5 (BioGRID) [PMID 35271311]; ARFGAP1 (IntAct) [PMID 28877994]; ARFGAP3 (IntAct) [PMID 32814053]; ARHGAP1 (BioGRID) [PMID 35831314]; ARHGAP19 (IntAct/BioGRID) [PMID 32203420]; ARHGEF10L (BioGRID) [PMID 32203420]; ARHGEF4 (BioGRID) [PMID 32203420]; ARPC1A (IntAct) [PMID 28877994]; ARPC1B (IntAct) [PMID 28877994]; ARPC2 (IntAct) [PMID 28877994]; ASH2L (IntAct) [PMID 28877994]; ATF2 (IntAct/BioGRID) [PMID 22304920]; ATOH1 (BioGRID) [PMID 27542412]; ATP1A1 (IntAct) [PMID 28877994]; ATP1B3 (IntAct) [PMID 28877994]; ATP6AP1 (IntAct) [PMID 28877994]; ATP6V0A1 (IntAct) [PMID 28877994]; ATP6V0D1 (IntAct) [PMID 28877994].
SERPINH1 interacts with ATP6V1A (IntAct) [PMID 28877994]; ATP6V1C1 (IntAct) [PMID 28877994]; ATXN1 (IntAct) [PMID 32814053]; ATXN10 (BioGRID) [PMID 22863883]; ATXN2L (IntAct) [PMID 28877994]; ATXN3 (IntAct/BioGRID) [PMID 29111377, 32814053]; AURKA (IntAct) [PMID 28877994]; AXL (IntAct/BioGRID) [PMID 35384245]; BAG1 (BioGRID) [PMID 34428256]; BAG5 (IntAct) [PMID 28877994]; BAG6 (BioGRID) [PMID 21900206]; BAHD1 (IntAct) [PMID 32814053]; BANK1 (IntAct/BioGRID) [PMID 30021884]; BAP1 (BioGRID) [PMID 35446349]; BASP1 (IntAct) [PMID 28877994]; BAX (BioGRID) [PMID 26344197]; BET1 (IntAct/BioGRID) [PMID 29568061]; BIN1 (IntAct) [PMID 28877994]; BIRC3 (BioGRID) [PMID 30948266]; BMI1 (IntAct) [PMID 34316702]; BMP2K (IntAct) [PMID 28877994]; BOD1L1 (IntAct) [PMID 28877994]; BRCA1 (BioGRID) [PMID 26831064]; BRCA2 (BioGRID) [PMID 19578754]; BRD4 (BioGRID) [PMID 32416067].
SERPINH1 interacts with BSND (IntAct/BioGRID) [PMID 30021884]; BST2 (IntAct) [PMID 28877994]; BTF3 (BioGRID) [PMID 33644029]; BUB3 (IntAct) [PMID 28877994]; BZW1 (IntAct) [PMID 28877994]; C10orf88 (IntAct) [PMID 28877994]; C1QBP (IntAct) [PMID 28877994]; C1QC (BioGRID) [PMID 33961781]; C1QL3 (HPRD) [PMID 10862616]; C1orf198 (IntAct) [PMID 28877994]; C1orf35 (IntAct) [PMID 28877994]; CADM1 (IntAct) [PMID 28877994]; CALCOCO1 (IntAct) [PMID 28877994]; CALCOCO2 (IntAct) [PMID 28877994]; CALD1 (IntAct) [PMID 28877994]; CALR (IntAct/BioGRID) [PMID 28877994, 30021884]; CALR3 (BioGRID) [PMID 31056421, 34079125]; CANX (BioGRID) [PMID 35271311]; CAPRIN1 (IntAct) [PMID 28877994]; CAPZA1 (IntAct) [PMID 28877994]; CAPZA2 (IntAct) [PMID 28877994]; CASK (IntAct) [PMID 28877994]; CAV1 (IntAct/BioGRID) [PMID 31980649]; CBL (BioGRID) [PMID 36470425]; CCAR2 (IntAct) [PMID 28877994].
SERPINH1 interacts with CCDC8 (BioGRID) [PMID 24711643]; CCNF (BioGRID) [PMID 36114006]; CCNY (IntAct) [PMID 28877994]; CCT3 (IntAct) [PMID 28877994]; CCT5 (IntAct) [PMID 28877994]; CCT6A (IntAct) [PMID 28877994]; CCT8 (IntAct) [PMID 28877994]; CD2AP (IntAct) [PMID 28877994]; CD55 (IntAct) [PMID 28877994]; CD9 (BioGRID/HPRD) [PMID 10227388]; CDC34 (BioGRID) [PMID 29564676]; CDCA3 (IntAct) [PMID 28877994]; CDH1 (IntAct) [PMID 28877994, 32814053]; CDK2 (BioGRID) [PMID 21319273, 36736316]; CDK9 (BioGRID/HPRD) [PMID 11572868, 26209609, 27684187]; CEBPA (IntAct) [PMID 28877994]; CEP70 (IntAct/BioGRID) [PMID 21900206]; CFL1 (IntAct/BioGRID) [PMID 26344197, 28877994, 35831314]; CFTR (IntAct/BioGRID) [PMID 26618866, 29924966, 31324722, 36012204]; CGN (IntAct) [PMID 28877994]; CHMP4B (IntAct) [PMID 28877994]; CHMP4C (BioGRID) [PMID 31586073]; CHORDC1 (IntAct) [PMID 28877994]; CIAO1 (IntAct) [PMID 28877994]; CIAPIN1 (IntAct) [PMID 28877994].
SERPINH1 interacts with CIT (BioGRID) [PMID 31586073]; CKAP4 (IntAct) [PMID 28877994]; CKB (IntAct) [PMID 28877994]; CLDND1 (IntAct) [PMID 28877994]; CLINT1 (IntAct) [PMID 28877994]; CLNS1A (IntAct) [PMID 28877994]; CLTA (IntAct) [PMID 28877994]; CLTB (IntAct) [PMID 28877994]; CLTC (IntAct) [PMID 28877994]; CLU (IntAct) [PMID 28877994]; CMAS (IntAct) [PMID 28877994]; CNDP2 (BioGRID) [PMID 35831314]; CNN2 (IntAct) [PMID 28877994]; CNN3 (IntAct) [PMID 28877994]; CNP (IntAct) [PMID 28877994]; CNTN4 (IntAct) [PMID 28877994]; COBL (IntAct) [PMID 28877994]; COBLL1 (IntAct) [PMID 28877994]; COIL (BioGRID) [PMID 34079125]; COL1A1 (IntAct) [PMID 26848503]; COL26A1 (HPRD) [PMID 12145293]; COPB2 (BioGRID) [PMID 35271311]; COPG1 (IntAct) [PMID 28877994]; COPS3 (IntAct) [PMID 28877994]; COPS4 (IntAct) [PMID 28877994].
SERPINH1 interacts with COQ8A (IntAct/BioGRID) [PMID 32707033]; CORO1B (IntAct) [PMID 28877994]; CORO1C (IntAct) [PMID 28877994]; COX15 (IntAct/BioGRID) [PMID 29128334]; CPNE1 (IntAct) [PMID 28877994]; CPSF3 (IntAct) [PMID 28877994]; CRACD (IntAct) [PMID 28877994]; CRELD2 (IntAct) [PMID 21900206]; CRK (BioGRID) [PMID 22939629]; CRKL (IntAct) [PMID 28877994]; CSNK1A1 (IntAct) [PMID 28877994]; CSNK1D (IntAct) [PMID 28877994, 32814053]; CSNK1G3 (IntAct) [PMID 28877994]; CSNK2A1 (IntAct) [PMID 28877994]; CTBP1 (BioGRID) [PMID 17546044]; CTCF (BioGRID) [PMID 30459231]; CTNNA1 (IntAct/BioGRID) [PMID 28877994, 35831314]; CTNNB1 (IntAct) [PMID 28877994]; CTNND1 (IntAct) [PMID 28877994]; CTSB (BioGRID) [PMID 34709727]; CTSD (BioGRID) [PMID 35831314]; CTSL (BioGRID) [PMID 34709727]; CTSS (BioGRID) [PMID 34709727]; CTTN (IntAct) [PMID 28877994]; CUL7 (BioGRID) [PMID 24711643].
SERPINH1 interacts with CXADR (IntAct) [PMID 28877994]; CXXC1 (IntAct) [PMID 28877994]; CYLD (BioGRID) [PMID 27591049]; DAB2 (IntAct) [PMID 28877994]; DAZAP1 (BioGRID) [PMID 26344197]; DBN1 (IntAct) [PMID 28877994]; DCAF7 (IntAct) [PMID 28877994]; DCP1A (IntAct) [PMID 28877994]; DCP1B (IntAct) [PMID 28877994]; DCUN1D3 (IntAct) [PMID 28877994]; DDR2 (IntAct/BioGRID) [PMID 35384245]; DDX1 (IntAct) [PMID 28877994]; DDX17 (IntAct) [PMID 28877994]; DDX20 (IntAct) [PMID 28877994]; DDX21 (IntAct) [PMID 28877994]; DDX3X (IntAct) [PMID 28877994]; DDX41 (IntAct) [PMID 28877994]; DDX42 (IntAct) [PMID 28877994]; DDX5 (IntAct) [PMID 28877994]; DDX6 (IntAct) [PMID 28877994]; DENND1A (IntAct) [PMID 28877994]; DHCR7 (IntAct) [PMID 28877994]; DHFR2 (BioGRID) [PMID 34079125]; DHPS (IntAct) [PMID 28877994]; DHX15 (IntAct) [PMID 28877994].
SERPINH1 interacts with DICER1 (IntAct) [PMID 28877994]; DLD (IntAct/BioGRID) [PMID 29128334]; DLG1 (IntAct) [PMID 28877994]; DLST (IntAct/BioGRID) [PMID 28877994, 29128334]; DNAJA1 (IntAct) [PMID 28877994]; DNAJA2 (IntAct) [PMID 28877994]; DNAJA3 (IntAct) [PMID 28877994]; DNAJB1 (IntAct) [PMID 28877994]; DNAJB11 (IntAct) [PMID 28877994]; DNAJB12 (IntAct) [PMID 28877994]; DNAJB2 (IntAct) [PMID 28877994]; DNAJC7 (BioGRID) [PMID 35831314]; DNASE1L1 (IntAct) [PMID 32814053]; DNMBP (IntAct) [PMID 28877994]; DPP4 (IntAct/BioGRID) [PMID 28877994, 34709727]; DRG1 (IntAct) [PMID 28877994]; DSG2 (IntAct) [PMID 28877994]; DSP (IntAct) [PMID 28877994]; DYRK2 (IntAct) [PMID 32707033]; EDC3 (IntAct) [PMID 28877994]; EDC4 (IntAct) [PMID 28877994]; EDEM3 (BioGRID) [PMID 28366632]; EEF1A1 (IntAct) [PMID 28877994]; EEF1D (IntAct) [PMID 28877994]; EEF1G (IntAct) [PMID 28877994].
SERPINH1 interacts with EEF2 (IntAct) [PMID 28877994]; EFEMP1 (BioGRID) [PMID 27777122]; EFTUD2 (BioGRID) [PMID 28515276]; EGLN3 (BioGRID) [PMID 26972000]; EHD1 (IntAct) [PMID 28877994]; EIF2S1 (IntAct) [PMID 28877994]; EIF3A (IntAct) [PMID 28877994]; EIF3B (IntAct) [PMID 28877994]; EIF3D (IntAct) [PMID 28877994]; EIF3G (IntAct) [PMID 28877994]; EIF3H (IntAct) [PMID 28877994]; EIF3I (IntAct) [PMID 28877994]; EIF3J (IntAct) [PMID 28877994]; EIF3M (IntAct) [PMID 28877994]; EIF4A1 (IntAct) [PMID 28877994]; EIF4A3 (IntAct) [PMID 28877994]; EIF4B (IntAct) [PMID 28877994]; EIF4ENIF1 (IntAct) [PMID 28877994]; ELAVL1 (IntAct/BioGRID) [PMID 19322201, 28877994]; ELK4 (IntAct/BioGRID) [PMID 31980649]; EMD (IntAct) [PMID 28877994]; EML4 (IntAct) [PMID 28877994]; EMP2 (IntAct) [PMID 28877994]; EPB41L1 (IntAct) [PMID 28877994]; EPB41L2 (IntAct) [PMID 28877994].
SERPINH1 interacts with EPB41L5 (IntAct) [PMID 28877994]; EPCAM (IntAct) [PMID 28877994]; EPHA10 (IntAct/BioGRID) [PMID 35384245]; EPN1 (IntAct) [PMID 28877994]; EPN3 (IntAct) [PMID 28877994]; EPRS1 (IntAct) [PMID 28877994]; EPS15 (IntAct) [PMID 28877994]; EPS15L1 (IntAct) [PMID 28877994]; EPS8L2 (IntAct) [PMID 28877994]; EPSTI1 (IntAct) [PMID 28877994]; ERAL1 (IntAct) [PMID 28877994]; ERLIN1 (IntAct) [PMID 28877994]; ERLIN2 (IntAct) [PMID 28877994]; ERN2 (IntAct/BioGRID) [PMID 32707033]; ERP44 (IntAct) [PMID 28877994]; ERVK-19 (IntAct/BioGRID) [PMID 30021884]; ESR1 (IntAct/BioGRID) [PMID 21182205, 31527615]; ESR2 (BioGRID) [PMID 11500849]; ETS2 (IntAct) [PMID 32814053]; EXOSC7 (IntAct) [PMID 28877994]; EXOSC8 (IntAct) [PMID 28877994]; EZH2 (BioGRID) [PMID 36517590]; EZR (IntAct) [PMID 28877994]; FAF2 (IntAct/BioGRID) [PMID 22119785]; FAM20C (BioGRID) [PMID 32149426].
SERPINH1 interacts with FAM221A (IntAct) [PMID 28877994]; FANCD2 (BioGRID) [PMID 31180492]; FARP1 (IntAct) [PMID 28877994]; FASN (IntAct) [PMID 28877994]; FBXO22 (IntAct) [PMID 28877994]; FBXO6 (IntAct/BioGRID) [PMID 22268729, 30833792]; FBXW7 (BioGRID) [PMID 33658012]; FCHO2 (IntAct) [PMID 28877994]; FDFT1 (IntAct) [PMID 28877994]; FDPS (BioGRID) [PMID 35831314]; FEZ1 (IntAct/BioGRID) [PMID 21900206]; FGFR1 (IntAct/BioGRID) [PMID 35384245]; FGFR3 (IntAct/BioGRID) [PMID 35384245]; FH (IntAct) [PMID 28877994]; FKBP5 (IntAct/BioGRID) [PMID 30021884]; FLII (IntAct) [PMID 28877994]; FLNA (IntAct) [PMID 28877994]; FLOT1 (IntAct) [PMID 28877994]; FLOT2 (IntAct) [PMID 28877994]; FLT1 (IntAct/BioGRID) [PMID 35384245]; FLT3 (IntAct/BioGRID) [PMID 35384245]; FLT4 (IntAct/BioGRID) [PMID 35384245]; FMNL2 (IntAct) [PMID 28877994]; FMR1 (IntAct) [PMID 28877994]; FN3K (IntAct) [PMID 28877994].
SERPINH1 interacts with FOLR1 (IntAct/BioGRID) [PMID 28877994, 34185411]; FURIN (IntAct/BioGRID) [PMID 30021884]; FUS (IntAct) [PMID 28877994]; FXR1 (IntAct) [PMID 28877994]; FZR1 (BioGRID) [PMID 33306668]; G3BP1 (IntAct) [PMID 28877994]; G3BP2 (IntAct) [PMID 28877994]; GABARAPL2 (IntAct) [PMID 20562859]; GABRA1 (BioGRID) [PMID 36030824]; GAK (IntAct) [PMID 28877994]; GANAB (IntAct) [PMID 28877994]; GAPDH (IntAct) [PMID 28877994]; GART (BioGRID) [PMID 35831314]; GDI2 (IntAct) [PMID 28877994]; GEMIN2 (IntAct) [PMID 28877994]; GEMIN4 (IntAct) [PMID 28877994]; GEMIN5 (IntAct) [PMID 28877994]; GEMIN8 (IntAct) [PMID 28877994]; GGH (IntAct) [PMID 28877994]; GIPC1 (IntAct) [PMID 28877994]; GJA1 (IntAct) [PMID 28877994]; GLDC (IntAct) [PMID 28877994]; GLG1 (IntAct) [PMID 28877994]; GLRX3 (IntAct) [PMID 28877994]; GNA11 (IntAct) [PMID 28877994].
SERPINH1 interacts with GNA13 (IntAct) [PMID 28877994]; GNAI2 (IntAct) [PMID 28877994]; GNAI3 (IntAct) [PMID 28877994]; GNAQ (IntAct) [PMID 28877994]; GNAS (IntAct) [PMID 28877994]; GNB1 (IntAct) [PMID 28877994]; GNB2 (IntAct) [PMID 28877994]; GNPDA1 (IntAct) [PMID 28877994]; GPC1 (IntAct) [PMID 28877994]; GPC3 (IntAct) [PMID 28877994]; GPRC5A (IntAct) [PMID 28877994]; GPRC5C (IntAct) [PMID 28877994]; GRB2 (IntAct) [PMID 12577067]; GRK6 (IntAct/BioGRID) [PMID 32707033]; GSN (IntAct) [PMID 28877994]; GTF2I (IntAct) [PMID 28877994]; GULP1 (IntAct) [PMID 28877994]; H1-10-AS1 (IntAct/BioGRID) [PMID 30021884]; H1-2 (IntAct) [PMID 28877994]; H1-5 (IntAct/BioGRID) [PMID 11581402, 28877994]; HADHA (IntAct) [PMID 28877994]; HADHB (IntAct) [PMID 28877994]; HARS1 (BioGRID) [PMID 35831314]; HCFC1 (IntAct) [PMID 28877994]; HDAC2 (BioGRID) [PMID 17546044].
SERPINH1 interacts with HDAC4 (BioGRID) [PMID 27684187]; HDLBP (IntAct) [PMID 28877994]; HELZ (IntAct) [PMID 28877994]; HIP1 (IntAct) [PMID 28877994]; HLA-A (IntAct) [PMID 28877994]; HNRNPA0 (IntAct) [PMID 28877994]; HNRNPA1 (IntAct) [PMID 28877994]; HNRNPA1L2 (BioGRID) [PMID 22939629]; HNRNPA2B1 (IntAct/BioGRID) [PMID 26344197, 28877994]; HNRNPA3 (IntAct) [PMID 28877994]; HNRNPAB (IntAct) [PMID 28877994]; HNRNPC (IntAct) [PMID 28877994]; HNRNPD (IntAct) [PMID 28877994]; HNRNPDL (IntAct/BioGRID) [PMID 28877994, 35831314]; HNRNPF (IntAct) [PMID 28877994]; HNRNPH1 (BioGRID) [PMID 26760575]; HNRNPH2 (BioGRID) [PMID 22939629]; HNRNPH3 (IntAct) [PMID 28877994]; HNRNPK (IntAct) [PMID 28877994]; HNRNPL (IntAct/BioGRID) [PMID 28877994, 35831314]; HNRNPM (IntAct/BioGRID) [PMID 28877994, 35831314]; HSD17B10 (IntAct/BioGRID) [PMID 29128334]; HSD17B4 (IntAct) [PMID 28877994]; HSDL2 (IntAct) [PMID 28877994]; HSP90AA1 (IntAct) [PMID 28877994].
SERPINH1 interacts with HSP90AB1 (IntAct) [PMID 28877994]; HSP90B1 (IntAct) [PMID 28877994]; HSPA1A (IntAct) [PMID 28877994]; HSPA1B (IntAct) [PMID 28877994]; HSPA5 (IntAct/BioGRID) [PMID 22939629, 28877994]; HSPA8 (IntAct/BioGRID) [PMID 28877994, 32687490]; HSPA9 (IntAct) [PMID 28877994]; HSPBP1 (IntAct) [PMID 28877994]; HSPD1 (IntAct) [PMID 28877994]; HSPH1 (IntAct) [PMID 28877994]; HYCC1 (IntAct) [PMID 28877994]; IARS1 (IntAct) [PMID 28877994]; IDH1 (IntAct) [PMID 28877994, 32814053]; IGF1R (IntAct/BioGRID) [PMID 35384245]; IGF2BP1 (IntAct) [PMID 28877994]; IGF2BP2 (IntAct) [PMID 28877994]; IGF2BP3 (IntAct) [PMID 28877994]; ILF2 (IntAct) [PMID 28877994]; INO80C (IntAct) [PMID 32814053]; INPP5A (IntAct) [PMID 28877994]; INSR (IntAct/BioGRID) [PMID 35384245]; IQCB1 (IntAct/BioGRID) [PMID 21565611]; IQGAP1 (IntAct) [PMID 28877994]; IRAK1 (IntAct/BioGRID) [PMID 32707033]; ISG15 (BioGRID) [PMID 33024031].
SERPINH1 interacts with ITGAV (IntAct) [PMID 32814053]; ITM2B (IntAct) [PMID 28877994]; JMY (IntAct/BioGRID) [PMID 30021884]; JUN (IntAct) [PMID 25609649]; JUP (IntAct) [PMID 28877994]; KAT2B (BioGRID) [PMID 9687513]; KCTD3 (IntAct) [PMID 28877994]; KDF1 (BioGRID) [PMID 32239614]; KEL (IntAct) [PMID 32814053]; KHDRBS1 (IntAct) [PMID 28877994]; KHSRP (IntAct) [PMID 28877994]; KIF14 (BioGRID) [PMID 31586073]; KIF5B (IntAct) [PMID 28877994]; KIN (IntAct) [PMID 28877994]; KLF13 (BioGRID/HPRD) [PMID 11748222]; KLK8 (IntAct) [PMID 32814053]; KPNA1 (IntAct) [PMID 28877994]; KPNA3 (IntAct) [PMID 28877994]; KPNB1 (IntAct) [PMID 28877994]; KRAS (BioGRID) [PMID 34079125]; L1TD1 (IntAct) [PMID 25702638]; LACTB (IntAct) [PMID 28877994]; LAD1 (IntAct) [PMID 28877994]; LANCL1 (BioGRID) [PMID 22939629]; LARP1 (IntAct) [PMID 28877994].
SERPINH1 interacts with LASP1 (IntAct) [PMID 28877994]; LDHA (IntAct) [PMID 28877994]; LDHB (IntAct) [PMID 28877994]; LGALS1 (BioGRID) [PMID 26344197]; LGALS3 (BioGRID) [PMID 24755837]; LGALS8 (IntAct) [PMID 28877994]; LGALS9 (BioGRID) [PMID 31995728]; LIMA1 (IntAct) [PMID 28877994]; LIMCH1 (IntAct) [PMID 28877994]; LIMK2 (IntAct/BioGRID) [PMID 32707033]; LINC01554 (BioGRID) [PMID 30809309]; LMBR1L (BioGRID) [PMID 31073040]; LMNA (IntAct) [PMID 28877994]; LMNB1 (IntAct) [PMID 28877994]; LMO7 (IntAct) [PMID 28877994]; LRPAP1 (IntAct) [PMID 28877994]; LRPPRC (IntAct) [PMID 28877994]; LRRC59 (IntAct/BioGRID) [PMID 28877994, 34079125]; LRRK2 (IntAct) [PMID 31046837]; LSM11 (IntAct) [PMID 28877994]; LSM14A (IntAct) [PMID 28877994]; LUZP1 (IntAct) [PMID 28877994]; MALSU1 (IntAct) [PMID 28877994]; MAP1B (BioGRID) [PMID 35777956]; MAP4 (IntAct) [PMID 28877994].
SERPINH1 interacts with MAP7D2 (IntAct) [PMID 28877994]; MAPK1 (IntAct) [PMID 28877994]; MAPK14 (IntAct) [PMID 28877994]; MAPT (IntAct) [PMID 35063084]; MARCKS (IntAct) [PMID 28877994]; MARCKSL1 (IntAct) [PMID 28877994]; MATR3 (IntAct) [PMID 28877994]; MCF2L2 (BioGRID) [PMID 32203420]; MCL1 (BioGRID) [PMID 34758305]; MCM2 (BioGRID) [PMID 25963833]; MCM3 (IntAct) [PMID 28877994]; MCM5 (IntAct) [PMID 28877994]; MDH1 (IntAct) [PMID 28877994]; MDH2 (IntAct/BioGRID) [PMID 22939629, 26344197, 28877994]; MED20 (IntAct/BioGRID) [PMID 25281560]; MED4 (IntAct) [PMID 28877994]; MERTK (IntAct/BioGRID) [PMID 35384245]; METTL14 (IntAct/BioGRID) [PMID 29507755]; METTL23 (BioGRID) [PMID 23349634]; MFGE8 (IntAct) [PMID 28877994]; MICALL1 (IntAct) [PMID 28877994]; MISP (IntAct) [PMID 28877994]; MOCOS (IntAct) [PMID 28877994]; MOV10 (IntAct) [PMID 28877994]; MPLKIP (BioGRID) [PMID 22939629].
SERPINH1 interacts with MPRIP (IntAct) [PMID 28877994]; MSI2 (IntAct) [PMID 28877994]; MST1R (IntAct/BioGRID) [PMID 35384245]; MTCH2 (BioGRID) [PMID 27684187]; MTUS1 (IntAct) [PMID 28877994]; MTUS2 (IntAct) [PMID 28877994]; MVP (IntAct) [PMID 28877994]; MXD3 (BioGRID) [PMID 35227262]; MYC (IntAct/BioGRID) [PMID 21150319, 29467282, 35013218, 36424410]; MYH9 (IntAct) [PMID 28877994]; MYL12B (IntAct) [PMID 28877994]; MYL6 (IntAct) [PMID 28877994]; MYNN (IntAct) [PMID 32814053]; MYO18A (IntAct) [PMID 28877994]; MYO1B (IntAct) [PMID 28877994]; MYO1D (IntAct) [PMID 28877994]; MYO6 (IntAct) [PMID 28877994]; MYOF (IntAct) [PMID 28877994]; NABP2 (BioGRID) [PMID 22939629]; NACA (IntAct) [PMID 28877994]; NAGK (IntAct) [PMID 28877994]; NAP1L1 (IntAct) [PMID 28877994]; NAPA (IntAct) [PMID 28877994]; NAPG (IntAct) [PMID 28877994]; NCBP1 (IntAct) [PMID 28877994].
SERPINH1 interacts with NCBP2 (IntAct) [PMID 32960270]; NCL (IntAct) [PMID 28877994]; NDE1 (IntAct) [PMID 28877994]; NDUFS2 (IntAct) [PMID 28877994]; NECAP1 (IntAct) [PMID 28877994]; NGEF (BioGRID) [PMID 32203420]; NHERF2 (IntAct) [PMID 28877994]; NOP56 (BioGRID) [PMID 34079125]; NOP58 (IntAct/BioGRID) [PMID 30021884]; NPM1 (IntAct) [PMID 28877994]; NR2C2 (BioGRID) [PMID 30463901]; NR3C1 (BioGRID) [PMID 35124280]; NRBP2 (IntAct/BioGRID) [PMID 32707033]; NSF (IntAct) [PMID 28877994]; NSG2 (IntAct/BioGRID) [PMID 21900206]; NSUN2 (BioGRID) [PMID 35831314]; NTRK1 (IntAct/BioGRID) [PMID 25921289, 35384245]; NTRK3 (IntAct/BioGRID) [PMID 35384245]; NUDC (IntAct) [PMID 28877994]; NUDCD1 (IntAct) [PMID 29021621]; NUFIP2 (IntAct) [PMID 28877994]; NUMB (IntAct) [PMID 28877994]; NWD1 (IntAct) [PMID 28877994]; OAS1 (IntAct) [PMID 28877994]; OAT (IntAct) [PMID 28877994].
SERPINH1 interacts with OBSL1 (BioGRID) [PMID 24711643]; OCLN (IntAct) [PMID 28877994]; OCRL (IntAct) [PMID 28877994]; OGT (IntAct/BioGRID) [PMID 28877994, 32994395]; OLA1 (IntAct) [PMID 28877994]; OS9 (IntAct/BioGRID) [PMID 22119785, 23097496]; OSBPL8 (IntAct) [PMID 28877994]; P4HB (IntAct/BioGRID) [PMID 22939629, 28877994]; PA2G4 (IntAct) [PMID 28877994]; PABPC1 (IntAct) [PMID 28877994]; PACSIN2 (IntAct) [PMID 28877994]; PAICS (IntAct/BioGRID) [PMID 28877994, 35831314]; PAK2 (BioGRID) [PMID 35831314]; PALM (IntAct) [PMID 28877994]; PALM2AKAP2 (IntAct) [PMID 28877994]; PALM3 (IntAct) [PMID 28877994]; PALS1 (IntAct) [PMID 28877994]; PARP1 (BioGRID) [PMID 34079125]; PATL1 (IntAct) [PMID 28877994]; PAWR (IntAct) [PMID 28877994]; PBXIP1 (IntAct) [PMID 28877994]; PCBP1 (IntAct/BioGRID) [PMID 28877994, 35831314]; PCBP2 (IntAct) [PMID 28877994]; PCNA (IntAct) [PMID 28877994]; PCSK7 (IntAct) [PMID 32814053].
SERPINH1 interacts with PCYT1A (IntAct) [PMID 28877994]; PDHA1 (IntAct/BioGRID) [PMID 28877994, 29128334, 34079125]; PDIA3 (IntAct/BioGRID) [PMID 30021884]; PDIA4 (BioGRID) [PMID 34079125]; PDIA6 (BioGRID) [PMID 22939629]; PDLIM1 (IntAct) [PMID 28877994]; PDLIM2 (IntAct) [PMID 28877994]; PEBP1 (IntAct/BioGRID) [PMID 31980649]; PEX3 (BioGRID) [PMID 34079125]; PGD (IntAct) [PMID 28877994]; PGK1 (IntAct) [PMID 28877994]; PHB1 (BioGRID) [PMID 27025967]; PHB2 (IntAct) [PMID 28877994]; PHGDH (IntAct) [PMID 28877994]; PICALM (IntAct) [PMID 28877994]; PIGG (IntAct/BioGRID) [PMID 30021884]; PIGV (IntAct) [PMID 32814053]; PIH1D1 (BioGRID) [PMID 28515276]; PIK3C2A (IntAct) [PMID 28877994]; PLBD1 (IntAct) [PMID 28877994]; PLD4 (BioGRID) [PMID 35007762]; PLD6 (BioGRID) [PMID 35007762]; PLEKHA4 (BioGRID) [PMID 31091453]; PLEKHA7 (IntAct) [PMID 28877994]; PLEKHG3 (IntAct) [PMID 28877994].
SERPINH1 interacts with PLIN3 (IntAct) [PMID 28877994]; PLPPR1 (IntAct) [PMID 32814053]; PLS1 (IntAct) [PMID 28877994]; PLS3 (IntAct) [PMID 28877994]; PNN (IntAct) [PMID 28877994]; POLDIP2 (IntAct) [PMID 28877994]; PON2 (IntAct) [PMID 28877994]; POTEE (IntAct) [PMID 28877994]; POU5F1 (BioGRID) [PMID 26687479]; PPA1 (IntAct) [PMID 28877994]; PPA2 (BioGRID) [PMID 35831314]; PPARG (BioGRID) [PMID 11500849]; PPIB (IntAct/BioGRID) [PMID 30021884]; PPL (IntAct) [PMID 28877994]; PPME1 (IntAct) [PMID 28877994]; PPP1CA (IntAct) [PMID 28877994]; PPP1CB (IntAct) [PMID 28877994]; PPP1R12A (IntAct) [PMID 28877994]; PPP1R9B (IntAct) [PMID 28877994]; PPP2CB (IntAct) [PMID 28877994]; PPP2R1A (IntAct) [PMID 28877994]; PRC1 (BioGRID) [PMID 31586073]; PREP (BioGRID) [PMID 35831314]; PRKACA (IntAct) [PMID 28877994]; PRKAG1 (IntAct) [PMID 28877994].
SERPINH1 interacts with PRKAR1A (IntAct/BioGRID) [PMID 31980649]; PRKN (BioGRID) [PMID 35256949, 35509820]; PRMT1 (IntAct) [PMID 28877994]; PRMT5 (IntAct) [PMID 28877994]; PRMT8 (IntAct/BioGRID) [PMID 30021884]; PROCR (IntAct) [PMID 28877994]; PRPF8 (BioGRID) [PMID 28515276]; PRPSAP2 (IntAct) [PMID 28877994]; PRSS8 (IntAct) [PMID 28877994]; PSMA2 (BioGRID) [PMID 22939629]; PSMA7 (BioGRID) [PMID 35831314]; PSMC5 (IntAct) [PMID 28877994]; PSMC6 (IntAct) [PMID 28877994]; PSMD11 (IntAct) [PMID 28877994]; PSMD13 (IntAct) [PMID 28877994]; PSMD2 (IntAct) [PMID 32814053]; PSMD6 (IntAct) [PMID 28877994]; PSMD7 (IntAct) [PMID 28877994]; PTBP1 (IntAct) [PMID 28877994]; PTGES3L-AARSD1 (IntAct/BioGRID) [PMID 25036637]; PTN (IntAct) [PMID 32814053]; PURA (IntAct) [PMID 28877994]; PXMP2 (BioGRID) [PMID 34079125]; PXN (BIND) [PMID 15163412]; QARS1 (IntAct) [PMID 28877994].
SERPINH1 interacts with QPRT (IntAct) [PMID 28877994]; RAB11A (IntAct/BioGRID) [PMID 29568061]; RAB9A (IntAct/BioGRID) [PMID 29568061]; RAE1 (IntAct) [PMID 28877994]; RAF1 (IntAct/BioGRID) [PMID 32707033]; RAI14 (IntAct) [PMID 28877994]; RALBP1 (IntAct) [PMID 28877994]; RALY (IntAct) [PMID 28877994]; RAPSN (IntAct) [PMID 32814053]; RARS1 (IntAct) [PMID 28877994]; RBBP5 (IntAct) [PMID 28877994]; RBM4 (IntAct) [PMID 28877994]; RCN1 (IntAct) [PMID 28877994]; RCOR1 (BioGRID) [PMID 17546044]; RDX (IntAct) [PMID 28877994]; RECQL4 (BioGRID) [PMID 29229926]; REPS1 (IntAct) [PMID 28877994]; RFC4 (IntAct) [PMID 28877994]; RHBDD2 (IntAct) [PMID 32814053]; RNF4 (BioGRID) [PMID 29180619]; RNF43 (BioGRID) [PMID 34702444]; RNH1 (IntAct) [PMID 28877994]; ROR1 (IntAct/BioGRID) [PMID 35384245]; ROS1 (IntAct/BioGRID) [PMID 35384245]; RP2 (IntAct) [PMID 28877994].
SERPINH1 interacts with RPL37A (IntAct) [PMID 32814053]; RPL4 (IntAct) [PMID 28877994]; RPL5 (IntAct) [PMID 28877994]; RPL6 (IntAct) [PMID 28877994]; RPLP0 (IntAct) [PMID 28877994]; RPN1 (IntAct) [PMID 28877994]; RPRD1B (IntAct) [PMID 28877994]; RPS27A (BioGRID) [PMID 35831314]; RPS6KB1 (BioGRID) [PMID 36736316]; RPS6KB2 (BioGRID) [PMID 36736316]; RPSA (IntAct) [PMID 28877994]; RRBP1 (IntAct) [PMID 28877994]; RRP1B (IntAct) [PMID 20926688]; RSPRY1 (IntAct) [PMID 28877994]; RTF2 (IntAct) [PMID 28877994]; RUFY1 (BioGRID) [PMID 36282215]; SAFB (IntAct) [PMID 28877994]; SDC4 (IntAct) [PMID 28877994]; SDHA (IntAct/BioGRID) [PMID 29128334]; SEC13 (IntAct) [PMID 28877994]; SEC22B (BioGRID) [PMID 22939629]; SEC23A (IntAct/BioGRID) [PMID 22939629, 28877994]; SEC23B (IntAct) [PMID 28877994]; SEC24C (IntAct/BioGRID) [PMID 22939629, 28877994]; SEC61B (BioGRID) [PMID 34079125].
SERPINH1 interacts with SEH1L (IntAct) [PMID 28877994]; SEMA7A (IntAct) [PMID 28877994]; SEPHS1 (IntAct) [PMID 28877994]; SEPTIN2 (IntAct) [PMID 28877994]; SEPTIN7 (IntAct) [PMID 28877994]; SEPTIN9 (BioGRID) [PMID 35831314]; SERBP1 (IntAct) [PMID 32814053]; SERPINB1 (IntAct) [PMID 28877994]; SET (IntAct) [PMID 28877994]; SETD1A (IntAct) [PMID 28877994]; SF1 (IntAct) [PMID 28877994]; SFPQ (IntAct) [PMID 28877994]; SGCA (IntAct) [PMID 32814053]; SGF29 (IntAct) [PMID 28877994]; SGTA (IntAct) [PMID 28877994]; SH3GL1 (IntAct) [PMID 28877994]; SH3KBP1 (IntAct/BioGRID) [PMID 19531213, 28877994, 31980649]; SHKBP1 (IntAct) [PMID 28877994]; SIGMAR1 (IntAct) [PMID 32814053]; SIPA1L3 (IntAct) [PMID 28877994]; SIRT6 (BioGRID) [PMID 34244565]; SIRT7 (BioGRID) [PMID 22586326]; SLBP (IntAct) [PMID 28877994]; SLC16A11 (IntAct) [PMID 28666119]; SLC2A1 (IntAct) [PMID 28877994].
SERPINH1 interacts with SLC2A3 (IntAct) [PMID 28877994]; SLC2A4 (BioGRID/HPRD) [PMID 16396496]; SLC35F6 (IntAct/BioGRID/HPRD) [PMID 16169070]; SLC3A2 (IntAct) [PMID 28877994]; SLC44A5 (IntAct) [PMID 32814053]; SMN1 (IntAct) [PMID 28877994]; SMN2 (IntAct) [PMID 28877994]; SMPDL3B (IntAct) [PMID 28877994]; SMTN (IntAct) [PMID 28877994]; SMU1 (BioGRID) [PMID 37689310]; SNAI1 (BioGRID) [PMID 29331416]; SNRNP35 (IntAct) [PMID 32814053]; SNRNP70 (IntAct) [PMID 28877994]; SNW1 (IntAct) [PMID 28877994]; SNX20 (IntAct) [PMID 32814053]; SNX9 (IntAct) [PMID 28877994]; SOD1 (IntAct/BioGRID) [PMID 29128334]; SORBS1 (IntAct) [PMID 28877994]; SORBS2 (IntAct) [PMID 28877994]; SORBS3 (IntAct) [PMID 28877994]; SORD (IntAct) [PMID 28877994]; SOS2 (BioGRID) [PMID 32203420]; SPECC1 (IntAct) [PMID 28877994]; SPECC1L (IntAct) [PMID 28877994]; SPINT1 (IntAct) [PMID 28877994].
SERPINH1 interacts with SPR (BioGRID) [PMID 26344197]; SPTAN1 (IntAct) [PMID 28877994]; SPTBN1 (IntAct) [PMID 28877994]; SQSTM1 (IntAct) [PMID 28877994]; SRC (IntAct) [PMID 28877994]; SRRM2 (IntAct) [PMID 28877994]; SRRT (IntAct) [PMID 28877994]; SSB (IntAct) [PMID 28877994]; SSR1 (IntAct) [PMID 28877994]; STAM (BioGRID) [PMID 22939629]; STARD10 (IntAct) [PMID 28877994]; STAU1 (BioGRID) [PMID 23125841]; STIP1 (BioGRID) [PMID 33239621]; STOML2 (IntAct) [PMID 28877994]; STON2 (IntAct) [PMID 28877994]; STRAP (IntAct) [PMID 28877994]; STUB1 (IntAct) [PMID 28877994]; STX3 (IntAct) [PMID 28877994]; STX7 (BioGRID) [PMID 22939629]; SUGP1 (IntAct/BioGRID) [PMID 22939629, 28877994]; SUGT1 (IntAct) [PMID 28877994]; SUV39H1 (IntAct) [PMID 32814053]; SYNCRIP (IntAct) [PMID 28877994]; SYNE3 (BioGRID) [PMID 34079125]; SYNJ1 (IntAct) [PMID 28877994].
SERPINH1 interacts with SYNPO (IntAct) [PMID 28877994]; TALDO1 (IntAct) [PMID 28877994]; TARDBP (IntAct) [PMID 28877994]; TBC1D2 (IntAct) [PMID 28877994]; TBC1D4 (IntAct) [PMID 28877994]; TBL1XR1 (IntAct) [PMID 28877994]; TBL2 (IntAct/BioGRID) [PMID 22939629, 28877994]; TCEA1 (IntAct) [PMID 28877994]; TCF3 (BioGRID) [PMID 22354994]; TCOF1 (IntAct) [PMID 28877994]; TCTN1 (IntAct/BioGRID) [PMID 26638075]; TEX101 (IntAct/BioGRID) [PMID 30097533]; TFG (IntAct) [PMID 28877994]; TFRC (IntAct/BioGRID) [PMID 28877994, 34709727]; TGOLN2 (IntAct/BioGRID) [PMID 29568061, 35696571]; THG1L (IntAct) [PMID 28877994]; THOC6 (IntAct) [PMID 28877994]; TIAM1 (BioGRID) [PMID 32203420]; TIMM44 (BioGRID) [PMID 22939629]; TIMM50 (IntAct) [PMID 28877994]; TIPARP (BioGRID) [PMID 35439318]; TJP1 (IntAct) [PMID 28877994]; TJP2 (IntAct) [PMID 28877994]; TJP3 (IntAct) [PMID 28877994]; TMED9 (BioGRID) [PMID 22939629].
SERPINH1 interacts with TMEM106B (BioGRID) [PMID 33545068]; TMEM43 (IntAct) [PMID 28877994]; TMOD1 (IntAct) [PMID 28877994]; TMOD3 (IntAct) [PMID 28877994]; TMPO (IntAct/BioGRID) [PMID 28877994, 28902428]; TMPRSS2 (BioGRID) [PMID 34709727]; TNKS1BP1 (IntAct) [PMID 28877994]; TNRC6A (IntAct) [PMID 28877994]; TNRC6B (IntAct) [PMID 28877994]; TOM1 (IntAct) [PMID 28877994]; TOM1L2 (BioGRID) [PMID 22939629]; TOMM40 (IntAct/BioGRID) [PMID 22939629, 28877994]; TP53 (BioGRID) [PMID 17977830]; TPM1 (IntAct) [PMID 28877994]; TPM4 (BioGRID) [PMID 22939629]; TPT1 (IntAct) [PMID 27607350]; TPX2 (BioGRID) [PMID 22939629]; TRIM14 (BioGRID) [PMID 29053956]; TRIM28 (IntAct) [PMID 28877994]; TRIM67 (BioGRID) [PMID 36215168]; TRIOBP (IntAct) [PMID 28877994]; TRIP6 (BioGRID) [PMID 22939629]; TSC22D1 (IntAct) [PMID 17353931]; TUBA1A (IntAct/BioGRID) [PMID 29568061]; TUBA1B (IntAct) [PMID 28877994].
SERPINH1 interacts with TUFM (IntAct) [PMID 28877994]; TWF1 (IntAct) [PMID 28877994]; TWF2 (IntAct) [PMID 28877994]; TXN (BioGRID) [PMID 35831314]; UACA (IntAct) [PMID 28877994]; UBA52 (BioGRID) [PMID 35831314]; UBB (IntAct/BioGRID) [PMID 28877994, 35831314]; UBC (BioGRID) [PMID 35831314]; UBE2B (BioGRID) [PMID 22939629]; UBL4A (BioGRID) [PMID 22939629]; UBQLN4 (BioGRID/HPRD) [PMID 11162551]; UBR4 (IntAct/BioGRID) [PMID 30021884]; UBTF (HPRD) [PMID 11106745]; UBXN1 (IntAct) [PMID 28877994]; UNC45A (IntAct) [PMID 28877994]; USP48 (BioGRID) [PMID 36607699]; USP5 (IntAct) [PMID 28877994]; USP7 (IntAct) [PMID 28877994]; VAPA (BioGRID) [PMID 34079125]; VAV1 (IntAct/BioGRID) [PMID 32203420]; VAV3 (BioGRID) [PMID 32203420]; VCF1 (IntAct) [PMID 32814053]; VCL (BIND/IntAct) [PMID 15163412, 28877994]; VCP (IntAct/BioGRID) [PMID 28877994, 35562734]; VDAC1 (IntAct/BioGRID) [PMID 29128334].
SERPINH1 interacts with VDAC3 (BioGRID) [PMID 22939629]; VIL1 (IntAct) [PMID 28877994]; VIM (BioGRID) [PMID 22863883]; VPS26A (IntAct) [PMID 28877994]; VPS37B (IntAct) [PMID 28877994]; VTA1 (IntAct) [PMID 28877994]; WDR1 (IntAct) [PMID 28877994]; WDR18 (IntAct) [PMID 28877994]; WDR5 (IntAct) [PMID 28877994]; WDR77 (IntAct) [PMID 28877994]; WDR82 (IntAct) [PMID 28877994]; XRCC1 (IntAct) [PMID 28877994]; XRCC5 (IntAct) [PMID 28877994]; XRCC6 (IntAct) [PMID 28877994]; XRN1 (IntAct) [PMID 28877994]; XRN2 (IntAct) [PMID 28877994]; YAP1 (IntAct) [PMID 28877994]; YBX1 (IntAct) [PMID 22118625, 28877994]; YES1 (IntAct) [PMID 28877994]; YTHDF1 (BioGRID) [PMID 22939629]; YWHAE (IntAct) [PMID 28877994]; YWHAG (IntAct/BioGRID) [PMID 36931259]; YWHAH (IntAct/BioGRID) [PMID 36931259]; YY1 (IntAct) [PMID 32814053]; ZBED1 (IntAct) [PMID 28877994].
SERPINH1 interacts with ZC3H11A (BioGRID) [PMID 22939629]; ZCCHC3 (IntAct) [PMID 28877994]; ZEB1 (BioGRID) [PMID 17546044]; ZFR (BioGRID) [PMID 22939629]; ZNF703 (IntAct) [PMID 28877994]; ZRANB1 (BioGRID) [PMID 35944360].